Pneumothorax, Primary Spontaneous
Homo sapiens, Harmonizome dataset DisGeNET Gene-Disease Associations

Link: https://www.disgenet.org/browser/0/1/0/C1868193
Set type: disease
Association: gene-disease associations curated from genetic association studies
Measurement: genetic association by data aggregation from genome-wide association and other genetic association studies

Genes (43):
- BPIFA2 (BPI fold containing family A member 2)
- CASP8 (caspase 8)
- CCL4 (C-C motif chemokine ligand 4)
- CCL4L1 (C-C motif chemokine ligand 4 like 1)
- CCL4L2 (C-C motif chemokine ligand 4 like 2)
- CERS1 (ceramide synthase 1)
- CSF2 (colony stimulating factor 2)
- DCTN1 (dynactin subunit 1)
- FBLN5 (fibulin 5)
- FLAD1 (flavin adenine dinucleotide synthetase 1)
- FLCN (folliculin)
- FMR1 (fragile X messenger ribonucleoprotein 1)
- GABPA (GA binding protein transcription factor subunit alpha)
- GDF1 (growth differentiation factor 1)
- GNLY (granulysin)
- HIF1A (hypoxia inducible factor 1 subunit alpha)
- HIF3A (hypoxia inducible factor 3 subunit alpha)
- HMOX1 (heme oxygenase 1)
- LAG3 (lymphocyte activating 3)
- LAMC2 (laminin subunit gamma 2)
- LRRK2 (leucine rich repeat kinase 2)
- MAPT (microtubule associated protein tau)
- MMP2 (matrix metallopeptidase 2)
- MMP7 (matrix metallopeptidase 7)
- MMP9 (matrix metallopeptidase 9)
- MPRIP (myosin phosphatase Rho interacting protein)
- MSMB (microseminoprotein beta)
- MUSK (muscle associated receptor tyrosine kinase)
- NEFL (neurofilament light chain)
- NFE2L2 (NFE2 like bZIP transcription factor 2)
- PSPH (phosphoserine phosphatase)
- PSPN (persephin)
- RAPSN (receptor associated protein of the synapse)
- REG1A (regenerating family member 1 alpha)
- RIDA (reactive intermediate imine deaminase A)
- SMAD2 (SMAD family member 2)
- SMAD3 (SMAD family member 3)
- SMAD4 (SMAD family member 4)
- STXBP3 (syntaxin binding protein 3)
- TIMP2 (TIMP metallopeptidase inhibitor 2)
- TIMP3 (TIMP metallopeptidase inhibitor 3)
- TIMP4 (TIMP metallopeptidase inhibitor 4)
- TPO (thyroid peroxidase)
